# RFT1-CDG

Organism: Homo sapiens
Source: Orphanet rare diseases and associated genes

RFT1-CDG is a form of congenital disorders of N-linked glycosylation characterized by poorly coordinated suck resulting in difficulty feeding and failure to thrive; myoclonic jerks with hypotonia and brisk reflexes progressing to a seizure disorder; roving eyes; developmental delay; poor to absent visual contact; and sensorineural hearing loss. Additional features that may be observed include coagulation factor abnormalities, inverted nipples and microcephaly. The disease is caused by mutations in the gene RFT1 (3p21.1).

Associated genes (1):
- RFT1 (RFT1 glycolipid translocator homolog): disease-causing germline mutation(s), PMID:20301507

Identifier: ORPHA:244310
Parent terms: is a Congenital disorder of glycosylation with deafness as a major feature; is a Disorder of protein N-glycosylation; is a Congenital disorder of glycosylation with epilepsy as a major feature; is a Rare syndromic intellectual disability without multiple congenital anomalies/dysmorphic syndrome; is a Congenital disorder of glycosylation with hepatic involvement
